fructose-bisphosphate aldolase activity
Caenorhabditis elegans, Gene Ontology annotations

Catalysis of the reaction: beta-D-fructose 1,6-bisphosphate = D-glyceraldehyde 3-phosphate + dihydroxyacetone phosphate.

Identifier: GO:0004332
Parent terms: is a aldehyde-lyase activity
Aspect: molecular function
Evidence codes: IBA biological aspect of ancestor; IDA direct assay; IEA electronic annotation; ISS sequence or structural similarity

Genes annotated directly (2):
- aldo-1 (Fructose-bisphosphate aldolase 1): enables, IDA PMID:9056253; IEA; IBA
- aldo-2 (Fructose-bisphosphate aldolase 2): enables, IEA; ISS; IBA
